# TG(18:0/20:5(5Z,8Z,11Z,14Z,17Z)/20:3n6)

Organism: Homo sapiens
Source: Harmonizome dataset HMDB Metabolites of Enzymes
Set type: metabolite
Association: protein-metabolite associations by manual literature curation
Measurement: association by literature curation

Genes (34):
- APOA1 (apolipoprotein A1)
- APOA4 (apolipoprotein A4)
- APOA5 (apolipoprotein A5)
- APOB (apolipoprotein B)
- APOC3 (apolipoprotein C3)
- APOE (apolipoprotein E)
- CD36 (CD36 molecule (CD36 blood group))
- CEL (carboxyl ester lipase)
- CES1 (carboxylesterase 1)
- CETP (cholesteryl ester transfer protein)
- CPT1A (carnitine palmitoyltransferase 1A)
- CPT1B (carnitine palmitoyltransferase 1B)
- CPT2 (carnitine palmitoyltransferase 2)
- DGAT1 (diacylglycerol O-acyltransferase 1)
- DGAT2 (diacylglycerol O-acyltransferase 2)
- LIPA (lipase A, lysosomal acid type)
- LIPC (lipase C, hepatic type)
- LIPE (lipase E, hormone sensitive type)
- LIPF (lipase F, gastric type)
- LIPG (lipase G, endothelial type)
- LPL (lipoprotein lipase)
- MGLL (monoglyceride lipase)
- MOGAT1 (monoacylglycerol O-acyltransferase 1)
- MOGAT2 (monoacylglycerol O-acyltransferase 2)
- MOGAT3 (monoacylglycerol O-acyltransferase 3)
- MTTP (microsomal triglyceride transfer protein)
- P4HB (prolyl 4-hydroxylase subunit beta)
- PLB1 (phospholipase B1)
- PNLIP (pancreatic lipase)
- PNLIPRP1 (pancreatic lipase related protein 1)
- PNLIPRP2 (pancreatic lipase related protein 2 (gene/pseudogene))
- PNPLA3 (patatin like domain 3, 1-acylglycerol-3-phosphate O-acyltransferase)
- PNPLA4 (patatin like domain 4, phospholipase and triacylglycerol lipase)
- SLC27A1 (solute carrier family 27 member 1)

Link: http://www.hmdb.ca/metabolites/HMDB45385
